# GO0002189 ribose phosphate diphosphokinase complex

Organism: Mus musculus
Source: miEAA, miRWalk GO mature

microRNAs (1):
mmu-miR-9-5p
